Organism: Danio rerio
Source: Alliance of Genome Resources disease annotations
Evidence codes: IEA electronic annotation

Associated genes (8):
- dcdc2b (doublecortin domain containing 2B): implicated via orthology, IEA based on DCDC2 (Hsa)
- dclk1a (doublecortin like kinase 1a): implicated via orthology, IEA based on zyg-8 (Cel)
- dclk2a (doublecortin like kinase 2a): implicated via orthology, IEA based on zyg-8 (Cel)
- dnaaf4 (dynein axonemal assembly factor 4): implicated via orthology, IEA based on DNAAF4 (Hsa)
- drd4-rs (dopamine receptor D4 related sequence): implicated via orthology, IEA based on DRD4 (Hsa)
- drd4a (dopamine receptor D4a): implicated via orthology, IEA based on DRD4 (Hsa)
- drd4b (dopamine receptor D4b): implicated via orthology, IEA based on DRD4 (Hsa)
- foxp2 (forkhead box P2): implicated via orthology, IEA based on FOXP2 (Hsa)

Further genes annotated to more specific terms (4):
- orai1a (ORAI calcium release-activated calcium modulator 1a)
- orai1b (ORAI calcium release-activated calcium modulator 1b)
- stim1a (stromal interaction molecule 1a)
- stim1b (stromal interaction molecule 1b)

Disease: dyslexia
A reading disorder resulting from a developmental reading disability involving the inability to process graphic symbols resulting in impairment of reading ability.
Identifier: DOID:4428
Synonyms: Developmental Dyslexia; developmental dyslexias; developmental reading disabilities; Developmental Reading Disability; Developmental Reading Disorder; developmental reading disorders
Parent terms: is a reading disorder; is a language disorder
Child terms with annotated genes: Stormorken syndrome (4)
